Organism: Danio rerio
Source: ZFIN single-gene phenotypes, by affected structure or process
Aspect: biological process

Genes whose perturbation gives this phenotype (1):
- wnt5b (wingless-type MMTV integration site family, member 5b): (disrupted) WT + MO1-wnt5b ZDB-PUB-030408-5; (disrupted) wnt5b<ta98/ta98> ZDB-PUB-030408-5

Phenotype: unidimensional cell growth
The process in which a cell irreversibly increases in size in one [spatial] dimension or along one axis, resulting in the morphogenesis of the cell.
Identifier: GO:0009826
Synonyms: cell growth along one axis; cell growth in one dimension; cell morphogenesis by unidimensional growth; polar cell growth; polarized cell growth
Parent terms: is a cell morphogenesis; is a cell growth; is a developmental growth involved in morphogenesis
